Compounds and their targets, Probes & Drugs
Organism: Homo sapiens
Each line gives the genes, then the name.

SCN2A (biochemical pActivity 5.38; cellular pActivity 5.38); SCN5A (biochemical pActivity 5.05; cellular pActivity 5.05) -> PD189119
SCN2A (biochemical pActivity 5.3; cellular pActivity 5.3); SCN5A (biochemical pActivity 5.27; cellular pActivity 5.27) -> PD189302
SCN2A (biochemical pActivity 5.41); SCN10A (biochemical pActivity 7.0; cellular pActivity 7.0) -> PD190017
SCN2A (biochemical pActivity 5.41; cellular pActivity 5.41) -> PD189211
SCN2A (biochemical pActivity 5.41; cellular pActivity 5.41); SCN5A (biochemical pActivity 4.97; cellular pActivity 4.97) -> PD189293
SCN2A (biochemical pActivity 5.44); SCN1A (biochemical pActivity 6.0); SCN3A (biochemical pActivity 6.0) -> PD189143
SCN2A (biochemical pActivity 5.48) -> PD189088
SCN2A (biochemical pActivity 5.48; cellular pActivity 5.48) -> PD189256
SCN2A (biochemical pActivity 5.49; cellular pActivity 5.49); SCN5A (biochemical pActivity 4.85; cellular pActivity 4.85) -> PD189257
SCN2A (biochemical pActivity 5.49; cellular pActivity 5.49); SCN5A (biochemical pActivity 5.1; cellular pActivity 5.1) -> PD189277
SCN2A (biochemical pActivity 5.51); SCN1A (biochemical pActivity 6.0); SCN3A (biochemical pActivity 6.0) -> PD189139
SCN2A (biochemical pActivity 5.54) -> PD189168
SCN2A (biochemical pActivity 5.57; cellular pActivity 5.57) -> PD189165
SCN2A (biochemical pActivity 5.57; cellular pActivity 5.57) -> PD189213
SCN2A (biochemical pActivity 5.57; cellular pActivity 5.57); SCN1A (biochemical pActivity 6.58); SCN3A (biochemical pActivity 6.58) -> PD-85639
SCN2A (biochemical pActivity 5.62; cellular pActivity 5.62); SCN5A (biochemical pActivity 5.05; cellular pActivity 5.05) -> PD189265
SCN2A (biochemical pActivity 5.66); SCN10A (biochemical pActivity 8.3; cellular pActivity 8.3) -> PD190001
SCN2A (biochemical pActivity 5.66; cellular pActivity 5.66) -> PD189167
SCN2A (biochemical pActivity 5.66; cellular pActivity 5.66); KCNA3 (biochemical pActivity 6.9) -> PD189124
SCN2A (biochemical pActivity 5.68; cellular pActivity 5.68); SCN5A (biochemical pActivity 5.44; cellular pActivity 5.44) -> PD189296
SCN2A (biochemical pActivity 5.69; cellular pActivity 5.69) -> N,N'-Di-acenaphthen-5-yl-guanidine
SCN2A (biochemical pActivity 5.69; cellular pActivity 5.7); SCN5A (biochemical pActivity 5.24; cellular pActivity 5.24) -> PD189308
SCN2A (biochemical pActivity 5.6; cellular pActivity 5.6) -> PD189759
SCN2A (biochemical pActivity 5.71; cellular pActivity 5.71); SCN5A (biochemical pActivity 5.07; cellular pActivity 5.07) -> PD189262
SCN2A (biochemical pActivity 5.74) -> PD189496
SCN2A (biochemical pActivity 5.75) -> PD189180
SCN2A (biochemical pActivity 5.8); SCN10A (biochemical pActivity 8.1; cellular pActivity 8.1) -> PD189993
SCN2A (biochemical pActivity 5.81) -> PD189179
SCN2A (biochemical pActivity 5.82); SCN10A (biochemical pActivity 7.62; cellular pActivity 7.72) -> PD189244
SCN2A (biochemical pActivity 5.82; cellular pActivity 5.82) -> PD189173
SCN2A (biochemical pActivity 5.82; cellular pActivity 5.82) -> PD191525
SCN2A (biochemical pActivity 5.85; cellular pActivity 5.85) -> PD189170
SCN2A (biochemical pActivity 5.85; cellular pActivity 5.85) -> PD189235
SCN2A (biochemical pActivity 5.85; cellular pActivity 5.85) -> PD189758
SCN2A (biochemical pActivity 5.92); SCN10A (biochemical pActivity 7.74; cellular pActivity 7.75) -> PD190004
SCN2A (biochemical pActivity 5.92; cellular pActivity 5.92) -> PD189113
SCN2A (biochemical pActivity 5.92; cellular pActivity 5.92) -> PD189166
SCN2A (biochemical pActivity 5.96; cellular pActivity 5.96) -> PD189129
SCN2A (biochemical pActivity 6.0) -> PD189241
SCN2A (biochemical pActivity 6.0); SCN10A (biochemical pActivity 7.52; cellular pActivity 7.52) -> PD189989
